lipid droplet disassembly
Bos taurus, Gene Ontology annotations

The disaggregation of a lipid particle into its constituent components.

Identifier: GO:1905691
Synonyms: adiposome disassembly; lipid body disassembly; lipid droplet reserve breakdown; lipid particle disassembly
Parent terms: is a lipid droplet organization; is a organelle disassembly
Aspect: biological process
Evidence codes: IEA electronic annotation; ISS sequence or structural similarity

Genes annotated directly (3):
- PNPLA2 (patatin like phospholipase domain containing 2): involved in, IEA
- PLIN3 (perilipin 3): involved in, IEA
- PLIN2 (perilipin 2): involved in, IEA; ISS
